Organism: Homo sapiens
Source: MSigDB 2026.2.Hs, GO biological process

Members (37):
AEN, ATAD5, BAG6, BCL2, BCL2L12, BCL3, CD44, CD74, CDIP1, DDIT4, DYRK2, EP300, HIPK1, HIPK2, IFI16, ING2, KDM1A, MARCHF7, MIF, MUC1, PHLDA3, PML, PPP2R5C, PYCARD, RPL26,
RPS27L, SIRT1, SNW1, TAF9, TAF9B, TMEM109, TP53, TP63, TP73, TRIAP1, USP28, ZNF385A

Gene list: GOBP_INTRINSIC_APOPTOTIC_SIGNALING_PATHWAY_IN_RESPONSE_TO_DNA_DAMAGE_BY_P53_CLASS_MEDIATOR
intrinsic apoptotic signaling pathway in response to DNA damage by p53 class mediator
Exact source: GO:0042771
